Hdac2
Mus musculus, miEAA, miRTarBase mature

microRNAs (2):
mmu-miR-340-5p, mmu-miR-9-5p
